# Oculocutaneous albinism type 1

Organism: Homo sapiens
Source: Enrichr library Rare Diseases GeneRIF ARCHS4 Predictions
Set type: genes associated with a disease
Resource: https://www.ncbi.nlm.nih.gov/gene/about-generif

Genes (200):
ABCD1, PSMB4, SNCA, SPMIP2, ARF6, RP11-1084J3.1, SPCS2, UGCG, ANXA5, CDK2, GPAT4, MRE11, P2RX7, EDNRB, TTC39A, ASAH1, GPR161, CABLES1, PSEN2, ATP10A, PLOD3, TRPV2, RPS3AP3, MFSD12, MLPH,
NAGLU, OSGIN1, EIF5A2, UCN2, ALDOA, ST3GAL4, KRTAP19-1, WSB2, CSPG4, FRG2DP, CYGB, TDRD12, SPATS1, GPNMB, TEKTIP1, ALX1, GPS1, TBC1D16, TP53TG3F, BACE2, TRIM26, PLXNC1, NIBAN1, CCN3, FAM53B,
TYR, DCT, TPCN2, SLC1A4, ST3GAL6, DAB2, CLNS1A, ROPN1B, TSBP1, SLC16A6, GRN, ATP6V1C1, CITED1, PIP4K2A, MIMS1, CAPN3, SPESP1, IDH3A, CAPZA1, OCA2, MSC, SLC24A5, QPCT, CTSD, MAP3K11,
TPP1, CEP57, MYO10, SLC5A10, GSTP1, LHFPL5, CTNNB1, SLC45A2, KCNAB2, SNAI2, CLCN7, GBA1, METTL9, NQO1, HMG20B, MTMR2, ARHGAP8, FARP2, RAB32, GAPDHS, MAGEC1, LZTS1, LYST, ALG8, GTF2H1,
SEMA6A, B3GLCT, DYNC2H1, TNFRSF14, SDCBP, AVPI1, NARF, RAP2B, RP11-3K24.2, TBC1D7, PRR5-ARHGAP8, RASSF3, ITPKB, DCUN1D5, SLC35F2, AMDHD2, HEXA, TYRP1, TFAP2A, FAM167B, PMEL, MMP17, PEPD, RTF2, EXOC3,
MIMS2, MYO5A, VAT1, PHACTR1, RPL23AP1, OSTM1, PPARGC1A, GPR137B, NAV2, SOX10, GPR143, MITF, PACSIN2, NDUFC2, KIT, ETV5, DSTYK, AP1S2, PIR, TRAK2, SLC25A5, SLC18B1, CTSA, NARS2, RAB27A,
RAB38, PTTG1IP, CHCHD6, WFDC1, TTYH3, TMEM33, NT5DC3, RP11-758N13.3, FMN1, ADAM10, MLANA, C10orf90, GYPC, PAEP, SACK1E, BIRC2, ST6GALNAC1, SORT1, RFLNB, GLMP, TOM1, LIMS2, INPP4B, CRTAP, GMPR,
CD44, ROPN1, SLC5A4, RP11-748H22.1, ST6GALNAC2, MELTF, CCDC171, MICE, CDH19, BIRC7, ABCB5, PPP6R3, RXRG, WDR81, GSTO1, CCDC82, RP11-713H12.2, CD63, UAP1L1, TRPM1, FTH1, SGK1, C6orf62, MICAL1, SLC3A2
